mitotic DNA replication initiation
Aspergillus nidulans FGSC A4, Gene Ontology annotations

Any DNA replication initiation involved in mitotic cell cycle DNA replication.

Identifier: GO:1902975
Synonyms: DNA replication initiation involved in mitotic cell cycle DNA replication
Parent terms: is a nuclear cell cycle DNA replication initiation; is a mitotic cell cycle process; part of mitotic DNA replication
Aspect: biological process
Evidence codes: IBA biological aspect of ancestor; IEA electronic annotation

Genes annotated directly (6):
- ANIA_01221 (uncharacterized protein): involved in, IBA
- ANIA_02491 (MCM DNA helicase complex subunit MCM2): involved in, IBA; IEA
- ANIA_06070 (MCM DNA helicase complex subunit MCM4): involved in, IBA
- ANIA_10497 (MCM DNA helicase complex subunit MCM3): involved in, IBA; IEA
- ANIA_10755 (DNA-directed DNA polymerase alpha catalytic subunit POL1): involved in, IEA
- psf1: involved in, IEA
